Zfx (zinc finger protein X-linked) (part 1 of 2)
Mus musculus, TFLink, small- and large-scale evidence

Targets (4052):
Gsk3b, Slc12a2, Acbd5, Lyrm1, Terf2, Map4, 1110004F10Rik, Klf13, Slc7a9, Rplp0, Plxna3, Zfp386, Ptov1, Cebpg, Gnl2, Pole, Ctdspl2, Slc25a29, Cdr2, Atxn2l, Cgref1, Thnsl1, Wasf1, Rest, Cyp7b1,
Mutyh, Clpx, Txnl4b, Ddx21, Spag16, Casd1, Fbxo30, Gemin4, Mxd4, Hagh, Fancd2, Ncoa2, Bckdhb, Chac1, Zfp426, Rab7, Hs2st1, Nme7, Qki, Cep131, Mtmr9, Cflar, Zkscan1, Tmem242, Zfp799,
Zfp64, Pitpnm2, Sacm1l, Rps6kb1, Mtch2, Xpo6, Myo18a, Zbtb44, Lmln, Rad54l2, Dennd11, Pygo1, Proser3, Rhobtb3, Znhit1, Cyth3, Cbl, Xrcc6, Sec61a1, Npc2, Ddx27, Idua, Dnali1, Coasy, Grk2,
Szt2, Tmed9, Naa30, Ccne2, Mtx1, Trpm8, Pspc1, Bckdha, 1700028K03Rik, Rcl1, Tyw1, Exosc1, Spag5, Slc39a9, Mmp11, Sbf1, Mrps27, Aasdh, Pex7, Khsrp, Cab39l, Tbpl1, Rbm7, Art5, C2cd3,
Slc38a6, Atic, Bin2, Tti2, P4ha1, Rasal2, Bahcc1, Pate2, Ptbp2, H2bc21, Gipc1, Ctcf, Gtf2h3, Ube2r2, Aig1, Tor1a, Jade3, Ppp1r9a, Exoc6b, Megf9, Setd5, Naa38, Triqk, Lifr, Mapk6,
Rfx7, Cilk1, Hormad1, Shprh, Vps54, Pbp2, Crot, H2ac6, Psmd2, Otulinl, Smad1, Zfp9, Zfp160, Ndufa6, Adam9, Ankef1, Emd, Arl6ip4, Sqstm1, Sh3d19, Mast3, Snx15, Cry1, Cds2, Trim27,
Fpgs, Oaz1, Zfas1, H2bc9, Zfp518a, Cdk20, Dnajb6, Ptpdc1, C2cd2, Bmp4, H2ax, Dolk, Lamtor2, Paqr8, Phb2, Prpf4, Iba57, Pts, Psmd4, Phf13, Fbln1, Zrsr2-ps1, Gtf2h1, Fbxo36, Noc4l,
Sh3bp2, Spint1, Pgrmc1, Sf3b6, Arfgap1, Vps13d, Dmrtb1, Appl1, Spindoc, Pomgnt1, Smad7, Zcchc14, Rexo1, Grsf1, Snx18, Cdt1, Tdrd12, Atg4c, Nlgn2, Micos10, Slc25a40, Mpp1, Rab23, Ttf1, Zfp692,
Dll3, Chtf18, Smarcd1, Rad1, G430095P16Rik, Pdia3, Wrap73, Mrpl48, Ythdc1, Arhgef11, Zfp639, Rev1, Got1, Zscan2, Ptges3l, Gtf3c3, Ppp2r3c, Ndufa10, Dlat, Nudcd2, Slc30a7, Ncs1, Cip2a, Cd81, Aagab,
Krit1, Supt20, Repin1, Man2c1, Exosc4, Pkp3, Txndc11, Asph, Garin5a, 1700102P08Rik, Scamp2, Hnrnpf, Polr3h, Tnfaip1, Cog8, Oxsm, Palld, Deaf1, Hnrnpa1, Rwdd2a, H2ac20, Kcp, Tert, Rock1, Abl1,
Ank, Dip2a, Mdm2, Trmt5, Golt1b, Nudt2, Cpq, 1810024B03Rik, Impa2, Acaca, Sh2d5, Thyn1, Pik3c2b, Cenph, Wwox, Kdm5a, H4c1, Brat1, Gpam, Ap2a2, Rnaseh2a, Fbxl15, Serping1, Cdc42, Zmym5,
Rpl34, Cpsf2, Cwc25, Gpx4, Ftl1, Pnldc1, Pygo2, Acot13, Mmgt2, Dipk1b, Macir, Dbnl, Dnaja2, Nos3, 4930579F01Rik, Acvr2a, Pnkd, Lrrc51, Haus5, Nfkb1, Lzts3, Ube2c, Btbd2, Sdr9c7, Ttc39a,
2700049A03Rik, Ttc16, Mtg2, Nufip2, Rpl35a, Kansl1, Cacfd1, Rock2, Adh5, Zdhhc21, Slc50a1, 4933427D14Rik, Me1, Dpp3, Pacs1, Ep400, Pkn3, Cstf2t, Ano8, Rnf2, Ptdss2, Niban3, Dmc1, Dennd6a, Prkar2b,
Parp11, Ecsit, Sass6, Slc35d1, Cdc42bpa, Supt16, Ahsa1, Swt1, Tfrc, Traf4, Ahcyl1, Cnbd2, Dcdc2a, Dnaaf1, Tmem33, Ccdc124, Nup35, Trim32, Rabggta, Tbx3, Rheb, Phospho2, Por, Gla, Fndc4,
Dcaf13, Fbxw9, Cnot6l, Ecpas, Ahsa2, Gtf2ird2, Ubxn2b, Fam161a, Dip2c, Hibadh, Glod4, Hsp90ab1, Anapc5, Pde4a, Actr3, Osgin2, Aplp2, Kat5, Camk2g, Rft1, Mapk8, Tssc4, Mvk, Zfp41, Psmd14,
Mybpc2, Apod, Rabl6, Wdr53, Stx16, Nisch, Hnrnpr, Neil2, Stx12, Rbm33, Cdc73, Banp, Ap5m1, Atp5f1b, Papolb, Mapre2, Nop58, Anapc10, Rmdn3, Zfp383, Rreb1, Twsg1, Lin9, Myh10, Trappc3,
Fsd1l, Akap7, Agpat5, Pacsin3, Plpp7, Zfp710, Snrpd3, Ykt6, Maneal, Crat, Katnip, Scaf1, Limd2, Trrap, Ints2, Tob1, Slc7a1, Auh, Haus4, Rrm2, Ccnjl, Tshz1, Napa, Abhd12, Hnrnpc,
Mon1a, Bphl, Cog4, Lypd4, Ints6, Golga1, Ik, Adamtsl5, Dnajc28, Slc66a1, Plekha4, Dus1l, Cmas, Bach2, Nudt1, Gde1, Phactr2, Psma8, Rapgef6, Tmem35b, Tmem51, Fyco1, Zfp2, Usp46, Pold2,
Utp11, Hexd, Uimc1, Zbed3, Ewsr1, Carf, Hook1, Snrnp35, Ankrd10, Abcg1, Pck2, Nkiras2, Mrpl18, Glb1l, Grcc10, Dnhd1, Rgl1, Ttc9c, Best1, Cltc, Zfp688, Rnf20, H2ac15, Nox4, Dnajc1,
Tdrd5, Zc3h14, Mdm4, Ccdc146, Surf1, Pi4kb, Rpl9, Pigyl, Gm21992, Copg2, Rrm1, Pomt1, Smap1, Lrfn3, Dhx35, Gtpbp2, Brd7, Cul3, Ltbr, Mef2d, Mgat2, Tpd52l2, Arfip2, Cep104, Gyg1,
Polr2h, Ilk, Sugct, Tsg101, Zfx, Hbegf, Fam168b, Tex261, Akip1, Slc15a4, Adcy9, Uap1l1, Esco2, Rnf121, Tmem62, Ilf2, Abitram, Atox1, Tsen15, Cox6b2, Rab31, Ice1, Api5, Mrps18a, Wdr26,
Cenpl, Pip4p1, Myrf, Odr4, Rpa1, Adam17, Opa1, Mmd, Zmiz2, Syngr2, Dtwd1, Glt1d1, Syde2, Txndc5, Tbc1d9b, Ddx23, Cnot7, Aco1, Bcl2l12, Tmf1, Pbrm1, Ift74, Sav1, Lins1, Med13l,
Nop14, Sack1d, Rnd2, Atp6v0a2, Pwwp3a, Qtman, Ptp4a3, Poldip2, Fam78a, Ptpa, Arpc1a, Mtif2, Pum2, Ube2d2a, Hspb2, Prxl2a, Phrf1, Eif2s2, 2310022A10Rik, Senp5, Pklr, Lonrf1, Me2, Ldb1, Vrk3,
Ppp1r3f, Ttc13, Blvra, Slc27a2, Fanca, Lnx2, Mcfd2, Tusc1, Sgo2, Mix23, Arf3, Gmeb2, Eral1, Larp1, Sap30l, Ddx28, Tnip1, Ccdc90b, Arpc4, Tor1b, Mrps15, Psme4, Lif, Eif1ax, Haus3,
Serac1, Zscan22, Nup85, Phf21a, Ndufb9, Actl6a, Podxl2, Clpp, Rnf138, Slf2, Rgs9bp, Zfp62, Med25, Madcam1, Slc4a2, Src, Thap3, Ndufs4, Med16, Rnaseh2c, Gpalpp1, Tgfbrap1, Cryab, Msl2, Vamp4,
Polg, Nup188, Mtarc2, Ttpal, Cyct, Acsf2, Tsc2, Kpna3, Tut7, Slc47a1, Crebzf, Sema4b, Elp6, Nmral1, Lrba, Ctu1, Gm42957, Ift38, Kif24, Uevld, Slc35c1, Snapc2, Txndc9, Myo5a, Trub1,
Gm49486, Sptlc2, Bcl10, Aurka, Gsk3a, Ppp1r12c, Rpl39l, Naa20, Nck1, Tlk2, Marchf5, Smim14, Odad1, Vps16, Mapk1ip1l, Gba2, Prss48, Mepce, Lsm12, Nupr1, Bfar, Utp4, Gabrb3, AA474408, Fbxo9,
Chmp2a, Wrap53, Arl8a, Pjvk, Orc5, Eif5, Stard3nl, Prmt7, Man1b1, Otud4, Echdc1, Tmem117, Nsd2, Ankfy1, Nipsnap2, Klf2, Ogg1, Kbtbd4, Otud7b, Ascl4, Zkscan17, Pals2, Wdr41, Mtmr7, Pex11b,
Rps6, Nelfb, Bap1, Tigd5, Prss41, Mnmip1, Avl9, Raf1, Pinlyp, Sgf29, Keap1, Slc45a4, Tmem109, Glis2, Polr2a, Dstyk, Atp6v1d, Sned1, Slc25a12, Ddb1, Bend4, Gsto1, Rmp64, Tprn, St7,
Cycs, Agpat3, Smarcb1, Gng5, Polr2b, Eef2k, Gys1, Brdt, Nfkbid, Zfp451, Tcte2, Arl6, Zmat5, Setmar, Eif4a2, Kbtbd7, Ptk2, Nrde2, Trappc8, Sec24a, Ephb6, Endov, Tzmp1, Fpgt, BC034090,
Cep128, Rnf217, Atf1, Cacna2d2, Mad1l1, Ctnnal1, Mettl23, Gak, D2hgdh, Mcm4, Psmc4, Septin8, Axin1, Ccs, Slc25a31, Mlycd, Ggt5, Noxa1, 1700001O22Rik, Sp1, Anln, Dap3, Entrep3, Senp8, Ankle2,
Rnf207, Mrpl32, Pdzd11, Mfsd11, Ammecr1l, H2ac8, Atpaf2, Dram2, Pwwp2b, Ofd1, Dusp19, Xpnpep3, Mgme1, Pds5a, Ap1m1, Flcn, Pick1, Galnt9, Lgr4, Dus4l, Eif1, Amph, Cdc37, Ran, Ppil1,
Kdm6b, Ankrd60, Capn10, Slc9a8, Arf4, Herpud2, Sinhcaf, Tmem183a, Ndufb8, Ube2j2, Rec114, Golim4, Lsm10, Ccdc122, Tial1, Iars2, Nsf, Nid2, Usp13, Ddx43, Ipmk, Napepld, Igfbp4, Zfp280c, Flot2,
Abl2, Strbp, Xrcc1, Prelid1, Pcna, Dazap1, Smox, Cldnd1, Slc25a53, Tsen54, Guf1, Inha, Aamp, Dtl, Washc3, Usp40, Pdia6, Zfp786, Mtdh, Arhgap35, Thoc3, Dnajb3, H2ac4, Disp1, Pex3,
Spata31d1a, Dnajc11, Apbb1, Zfand5, Prpsap1, Cep120, Pmpcb, Rsf1, Ciart, Fndc3a, Msto1, Alg9, B3gnt7, Gnao1, Mrpl44, Ttk, Ccdc92b, Mars2, Tspan15, Atg10, Scfd1, Heatr6, Eid1, Otulin, Rer1,
Ncapd2, Rpl22l1, Nup214, Cbx5, Dpy19l4, Naxe, Ggps1, Fkbp1a, Trap1, Nfib, Cdk1, Siva1, Chchd6, Nudt9, Foxred1, Tcf12, Ggh, Pdcd6, Rps27a, Rnf145, Cdkn2aip, Rhob, Tmem11, Adcyap1r1, Stard5,
Zfp646, Snx7, Hif3a, Picalm, Rarg, Rapgef1, Vezt, Insr, Tm2d1, Fibp, Nab2, Znrf2, Nqo2, Ptpn11, Mt2, H2ac23, Tbl1xr1, Ndel1, 1700020N01Rik, Mmp14, Mgat4a, Fastk, Rnf227, Ubap1, Dhrs11,
Poln, Pdik1l, Tnpo1, Haghl, Lmbrd2, Msh3, Nek4, Lemd2, Eps15, Cnpy3, Kif11, Aarsd1, Nufip1, Neil3, Pcif1, Igdcc4, Pfas, Ddx24, Azin1, Pheta2, Echdc2, Tmed2, Arhgef15, Tmem168, Stim1,
Rab11fip2, Insig1, Pcm1, Cox17, Pan2, Pnpla8, Slc20a2, Btbd10, Cnnm2, Oscp1, Limk2, Gm49342, Chn2, Ccnl2, Smurf2, Rbbp9, Ica1l, Mrps16, Dpf1, Pdgfa, Ppil6, Rpia, H13, Hsph1, Get4,
Tcf7l2, Kifc3, Bbs7, Znrf1, Arl10, Bnip2, Sh3pxd2b, Zfp617, Poldip3, Abcc1, Ski, Rmi1, Rps11, Dut, Abraxas2, Kansl3, Tmem8b, Trp53inp1, Rad54l, Hsp90b1, Amigo2, Paics, Kbtbd6, Pigl, Tppp3,
Creld2, Cracr2b, Kif26a, Rhoq, Gapdh, Schip1, Thap7, Kctd5, Taok2, Rnf44, Pusl1, Gpbp1, Ifrd1, Chmp6, Fbxo27, Espl1, Mrps25, Icmt, Hoxa4, Fech, Tmem147, Rdh5, Lims1, Cfap298, Zfp771,
Cndp2, Spcs3, Cep126, Asb7, Morn4, Eprs1, Ccdc107, Cops8, Ap4s1, Fam178b, Tbc1d20, Lipe, Poli, Tcta, Akt1, Fam53c, Desi1, Vipas39, Hps5, Emc7, Pole4, Rbis, Rps9, Dele1, Uso1,
Trmt10c, H2bc7, Usp16, Rps7, Cmc1, Slc25a27, Fam110a, 9430015G10Rik, Puf60, Eif3b, Pxn, Mrpl3, Uqcrc1, Gins1, Snrpe, Cox6c, Dag1, Kantr, Igsf9, Acads, Xrn1, Tmem80, Caprin1, Papola, Ncoa1,
Cox11, Tmem161a, Ift22, Renbp, Rfc4, Rpl18a, Trpm7, E2f3, Ccdc13, Cbln3, Tom1l2, Kbtbd2, Arpin, Ythdf1, Fam91a1, Btaf1, Ttc28, Klf3, Magoh, Ciz1, Adcy3, Hsp90aa1, Ptcd3, Itm2b, Lias,
Vcf2, Rdh14, Ppia, Ptpn1, Mrm3, Ddx4, Cyhr1, Mrpl50, Rffl, Adad2, Sin3b, Cplane1, Elmo3, Rbm6, Noxo1, Dis3l2, Armc8, Ndufab1, Rbak, Lrp11, Twf2, Ndufb10, Cyb561, Psmb2, Abcb1b,
Cep250, Rfk, Exosc3, Mtfr1, Camkk2, Cyba, Crlf3, Evpl, Tcf25, Mrpl17, Got2, Myo1d, Plcxd2, Ubr3, Nup205, Ldhb, Fbxl2, Gna12, Immp2l, Ttll12, Irak1, A130057D12Rik, Eci1, Uhmk1, Brcc3,
Aldh7a1, Exosc8, Git2, Fcho2, Slc9a5, Prrc2c, Scamp4, Mettl6, Nup54, Gadd45a, Kat7, Sdad1, Ap5s1, Wwc2, Srsf11, Slc35f5, Wdr48, Psmd7, Lrrc27, Lsm7, Mea1, Arpc5, Gdpgp1, Pex11a, Psmc3,
Lamtor5, Arglu1, Dhx38, Zfp629, Dcaf8, Bcl7b, Usp53, Acbd6, Slc26a2, Trappc2, Coxfa4, Atxn1l, Kbtbd3, Psma2, Sub1, Ankrd46, Samd15, Ralgps1, Smad5, Zfp777, Ndufa11, Klhdc1, Akap8l, Rpl19, Ppp4c,
Ndufa13, Zdhhc3, Atf7ip2, Tomm70a, Dnajb4, Rps2, Tln1, Cacna2d1, Cops4, Brd10, Brca1, A930004D18Rik, Usp6nl, Eef1b2, Hmgcr, Hfm1, Bcas3, Cntrob, Cdin1, Maf1, Zbtb26, Ipo9, Fam3a, Ppig, Dgkq,
Litaf, Rxylt1, Timm10b, Vps72, Hsd17b12, Casp8ap2, Nbea, Hsf1, Egln1, Gatad2a, Apeh, Snrpd1, Dnajc16, Sec24b, Morn5, Sdhaf2, Rfxap, Evc, Hars1, Letm2, Nmbr, Iqcb1, Cr1l, Rc3h2, Atf7ip,
Rplp2, Fiz1, Erh, Mdga1, Plcg1, Tex19.1, Pxylp1, Ankrd24, Vps36, Trip13, Ngly1, Tmem203, Wdpcp, Cep57, Eloa, G6pdx, Rpl12, Abcf3, Zfp740, Usp4, Mplkip, Rgs2, Ubxn8, Ddah1, Pcid2,
Galnt11, Fndc10, Tomm6, Fignl1, Gli3, Zhx1, Shc1, Zfp346, Zfp644, Man1c1, Anapc1, Gcfc2, Ginm1, Golga5, Rpl6, Nr2f6, Trim52, Nudcd1, Zfp292, Fem1b, Pcbd2, Ccnt1, Ergic1, Rbbp5, Fkbp8,
Atg4b, Zbed6, Zfp580, Cdkn1c, Rnf38, Myh9, Morf4l1, Taz, Purg, Sgcd, Gins2, Hacd3, Nrros, Tpt1, Xxylt1, Harbi1, Slc48a1, Bmp2k, Isca2, Fam184a, Xpnpep1, Pakap, Acp2, Cyfip1, Agap3,
Gm7008, Dennd2c, Nyap1, Trappc6b, Recql, Zfp422, Mrps24, Gfer, Ubqln1, Kat2b, Klhl12, Zxdc, Dedd, Dek, Slc35e2, Mapkapk5, Rbm14, Fgd6, P4ha2, Aanat, Psmb3, Gm5475, Smim20, Ankrd35, Ephx2,
Sack1g, Glrx3, Spag4, Tcf15, Ndc1, Cnksr1, Ext2, Dcun1d3, Capza1, Fam20c, Tmem185b, Dmtn, Rars1, Zfp637, Sgsm3, Ccdc171, Parp12, Bak1, Glmn, Cyb5rl, Ccdc92, Ube3a, Uck1, Ttc14, Mcl1,
Psma3, H2ac11, Rps20, Coro2b, Ugp2, Pkdrej, Thumpd3, Zfp219, Sik2, Cnih4, Washc1, Psmd11, Snrk, Fbxl14, Toe1, Cdca2, F2, Calhm2, Raver1, Lsm6, Tnk2, Ccdc88c, Dido1, Actr10, Srsf12,
Gpr63, Usp22, Sfswap, Tdp2, Rubcn, Zscan10, Fastkd1, Klhdc3, Slc7a6os, A730071L15Rik, Arfgap2, Tex12, Nkd2, Etv4, Il34, Unc13d, Abat, Zmynd8, Ccdc87, Map1b, Acy3, Plekha5, Fubp3, Smad3, Cnot2,
Zfp358, Tgfbr1, Fam13b, Slc38a2, Ccng2, Gstz1, Kif2a, Skic8, Ints10, Atp6ap1, Tspan17, Vhl, Myo6, Lrch3, Dr1, Anks3, Foxk2, Zkscan3, Smyd5, Rnf157, Pld6, Aven, Dhx9, Xpc, Nt5c3,
Spata1, Yes1, Atp6v1c1, Tmem127, Cibar1, Dnajb9, Lysmd4, Ankra2, Rab14, Arl6ip6, Znhit6, Slc29a3, Mcm7, Dnajc25, Degs1, Zfp326, Atp6v1h, Ostc, Vangl1, Gfod2, Ssh1, Ift46, Prkag2, Snrnp27, Rbms1,
Tubd1, Stk24, Hes6, Orc3, Fntb, Ntan1, Gnpda1, Arid1b, Mff, Memo1, Tceal8, Sccpdh, Eef1e1, Fbxo22, Cops9, Pwp1, Sec62, Rpl22, Sugp1, Ss18, Atp2a2, Kin, Pdcd5, Hadha, Gid8,
Taf7l2, Ermp1, Fnta, Dus2, Epb41l2, 4933408J17Rik, Zmynd12, Ighmbp2, Ppp1r26, Dcaf17, Orc6, Dpp8, Sprn, Ifitm3, Tax1bp1, Smim13, Cib2, Cbr4, Ipo7, Ncoa4, Rpl27, Ccdc18, Rad23a, Ppp2r1b, Slc25a32,
Ttc34, Nif3l1, Cox20, Tmem165, Polr3c, Slc10a7, Chtf8, Cd164, Larp4, H2ac13, Upf3a, Pes1, Phlda3, Impdh2, Slc6a9, Fzd7, Ift57, Zbtb1, Ly75, Rpl7, Slirp, Mapk3, Serpini1, Kxd1, Gm20708,
Mpi, Exosc5, Ric1, Ccnk, Ptpn20, Chmp4b, Prex1, Mt1, Tmem63a, Cdc37l1, Zdhhc17, Gorasp2, Nup42, Atp9b, Casp2, Shoc2, Fam221b, Rabgap1, Zfp36, Nfyb, Obsl1, Tceanc2, Fancc, Nrsn1, Cacna1a,
Rcc1, Slc23a4, Zfp513, H3c1, Hipk2, Tent4b, Pak4, Sf1, Ptcd2, Rexo4, Ero1a, Kpna2, Herc2, Mcph1, Acaa2, Snrpb, Arl6ip1, Timm8b, Jagn1, Usp20, Tbc1d9, Cdv3, Tmem131, Ptgr2, Grk4,
Ubqln4, Ak3, Psmc6, Gars1, Socs3, Nr4a2, Sucla2, Mia2, Misp, Topbp1, Cuedc2, Zdhhc4, Stx4a, Zfp112, Coa7, Iqce, Nfe2l2, Psip1, Tsn, Gcc1, Nudt8, Gpr176, Prpf38b, Ca7, Hdac4,
Etf1, Selenof, Zfp11, Thrap3, Dennd2a, Zfp784, 2310057M21Rik, Pofut1, Slc39a1, Ddx11, Lmna, Krcc1, Irak2, Gjc1, Ptpn6, Nt5dc3, Nprl3, Il17rd, Pemt, Ccdc174, Fbxo45, Nemp1, Mtmr10, Dipk2a, Eef1d,
Atg13, Epm2aip1, Suz12, Tjp3, Wdr12, Cul1, Mphosph10, Eif4enif1, Ankrd26, Ing4, Ttc41, Gtf2f1, Tnpo3, Fam135a, Thoc7, Capn5, Hltf, Phpt1, Nnt, Mybl2, D3Ertd751e, Ube2z, Islr2, Sec14l4, B3galt6,
Derpc, Clk4, Dpm3, Nsmce3, Erap1, Skp2, Bbip1, Fkbp4, Elmo2, Spout1, Ccdc68, Ccdc88a, Zcchc9, Dhx30, Sf3b2, Hnrnpa2b1, Tia1, Akr1a1, Lsm11, H2ac22, Ripk1, Eaf1, Ddx51, Med8, Eef1akmt2,
Uqcc1, Fgfr2, Arl3, Gdf9, Zfp687, Nedd1, Eif4g2, Tspan33, Mkrn2, Sptssa, Rela, Cd79a, Vangl2, Fhl4, Pax5, Tob2, Ppwd1, Usp31, Lrsam1, Lamtor1, Ppp2r5a, Gas2, Ssna1, Gm26938, Fam227b,
Klhl7, Psrc1, Cenpo, Zfp12, Cfap210, Ilkap, Agfg1, Hmg20b, Rad18, Rhbdd2, Apbb2, Champ1, Rnf215, Smad4, G3bp1, Miox, Esrp2, Xpo4, Pgm1, Brd9, Snx6, Trim44, St13, Mrpl33, Lrrc45,
Pmepa1, Polr3a, Mmab, Hoxd8, Kmt5a, Stil, Vps39, Phkg1, Suv39h2, Kif13b, Slc44a1, Lgalsl, Ddx59, Pced1a, Ccnq, Rbm12b2, Spcs1, Cyfip2, Grwd1, Ado, Zfp706, Recql4, Piezo1, Ctbp2, Fam229b,
Uvssa, Shisa7, Slc2a3, Rilp, Ttll10, Eif4h, Rusc2, Gstcd, Sgms1, Rhoa, Mlxipl, Nipa2, Tex10, Def8, Afdn, Elavl1, Spart, Col22a1, Prkdc, Kifc5b, Spg7, Gatad1, Usp28, Tnfrsf25, Rbbp6,
Wdr45b, Tagln3, Large2, Bivm, Pycr2, Vma12, Surf2, Ccdc15, Ust, Chchd1, BC049762, Dnttip1, Morc2a, Mccc2, Psmd9, Tmtc3, Ints5, Idh1, Cyp20a1, Zfp574, Esf1, Pcmt1, Per2, Parp10, Ubr2,
Tmem237, Tsr1, Commd1, Inpp5b, Smu1, H1f10, Macroh2a2, Zdhhc15, Sh3tc1, Ippk, Tesk1, Vbp1, Ccnb2, Axdnd1, Hoxa1, Itpr3, BC029722, Dnaja3, Sgsm2, Arf1, Taf1b, Cox4i1, Rab35, Gemin6, Fhod1,
Slc25a3, Kif5b, Golga2, Akap9, Fam120a, Cnppd1, Tesmin, Slc4a11, Zfp286, Ogfod3, Fbxo38, Serinc1, Alad, Rnf111, Wtap, Rragc, Atpaf1, Ifitm2, Plekha3, Noa1, Cbs, Wwp1, Emc3, Ubtd2, Slc72a1,
St14, Macroh2a1, Elf1, Taf4, Cd2ap, Arpp19, Kif15, Chmp3, Mettl25, Fzr1, Zfp319, Osbpl9, Ube2v2, Slc25a51, Ppp4r1, Cct8, Yars2, Blmh, Cep170b, Mrpl51, Zfp566, Rpap2, Paxip1, Cdk5, Impact,
Rbpms, Rnf10, Lnpk, H2ac18, Dynlt1, Ppp1r2, Tmem268, Snn, Hmces, Cetn3, Capn15, Vwa8, Reep3, Eif5a2, Pitpnb, Agpat2, Atg2a, Ryk, Clec2d, Prkra, Cbx1, Thoc1, Papss1, Rfc1, Ddhd1,
Map7d1, Stxbp4, P3h4, Nup210, Usp35, 4931422A03Rik, Csrp1, Amfr, Rpl18, Pgam5, Dis3, Furin, R3hdm4, Csrnp2, Kat2a, Ddost, Golm2, Rhog, Plagl2, Tmem59, Gm37988, Rab30, Serpinb6a, Paip2b, Zfp428,
Slc25a22, Trim23, Cxadr, Ift122, Wdfy1, Hist1h2ap, Wiz, Lrrc75a, Epha2, Srsf9, Maea, Sigmar1, Alpk3, Scarb1, Uap1, Rrn3, Psph, Brms1, Cgas, Xndc1, Phkb, Gsto2, Mme, Smpd2, Gpatch2,
Akap12, Gbe1, Eefsec, Mri1, Pon2, Zc3h18, Rictor, Zfp367, Uqcrq, Nol6, Rab5a, Sipa1l3, Nfs1, Rnft1, Dsn1, Mllt10, Zfp143, Taf15, Inpp5f, Tmem87b, Swi5, Esrrb, Gmds, Nedd4, Cbfa2t2,
Tor1aip1, Tmem245, Msh2, Pla2g12a, Pomt2, Trnt1, Nvl, Pter, Eef1a1, Ankrd40, Cnot8, Zfp365, Glrx5, Rtn4, Entr1, Rnf123, Mterf4, Mef2a, U2af2, Ehmt1, Tmpo, Dusp6, Naa40, Ankrd13c, Srsf7,
Zfp664, Celf5, Rpl11, Cog5, Sumo3, Kdf1, Gtf2a2, Pfn4, Dync2i1, Cox5b, Gskip, Adam19, Cyb5r4, Nkain1, Pet117, Pias3, St7l, Bmpr1a, B4galt3, Ubxn1, Prrg1, Pnp, Rhbdf2, Gatd1, Ebna1bp2
